Organism: Homo sapiens
Source: Harmonizome dataset GeneRIF Biological Term Annotations
Set type: biological term
Association: gene-biological term associations from literature-supported statements describing functions of genes
Measurement: association by literature curation

Genes (9):
- ITGAE (integrin subunit alpha E)
- NANOG (Nanog homeobox)
- TNFRSF9 (TNF receptor superfamily member 9)
- CTAG1B (cancer/testis antigen 1B)
- ARL4D (ARF like GTPase 4D)
- ITGB7 (integrin subunit beta 7)
- HLA-A (major histocompatibility complex, class I, A)
- PDCD1 (programmed cell death 1)
- CDH1 (cadherin 1)

Set: tumorreactive
